Organism: Candidozyma auris
Source: Gene Ontology annotations
Aspect: cellular component
Evidence codes: IEA electronic annotation

Genes annotated directly: located in, IEA (10):
B9J08_003069, B9J08_002608, B9J08_002838, B9J08_000067, B9J08_002206, B9J08_004653, B9J08_002414, B9J08_003854, B9J08_000492, B9J08_000810

GO term: actin cortical patch
An endocytic patch that consists of an actin-containing structure found at the plasma membrane in cells; formed of networks of branched actin filaments that lie just beneath the plasma membrane and assemble, move, and disassemble rapidly. An example of this is the actin cortical patch found in Saccharomyces cerevisiae.
Identifier: GO:0030479
Synonyms: actin patch
Parent terms: is a endocytic patch; part of cortical actin cytoskeleton
